Compounds and their targets, Probes & Drugs
Organism: Homo sapiens
Each line gives the genes, then the name.

THRB (biochemical pActivity 4.6) -> PD227854
THRB (biochemical pActivity 4.6); LMNA (biochemical pActivity 7.55) -> PD230961
THRB (biochemical pActivity 4.65) -> PD232515
THRB (biochemical pActivity 4.7); LMNA (biochemical pActivity 7.25) -> PD232302
THRB (biochemical pActivity 4.7); MAPT (biochemical pActivity 4.6) -> PD230724
THRB (biochemical pActivity 4.75); MAPT (biochemical pActivity 6.4); LMNA (biochemical pActivity 4.8) -> PD231666
THRB (biochemical pActivity 4.8); GLA (biochemical pActivity 6.4) -> ITSA-1
THRB (biochemical pActivity 4.85) -> PD230104
THRB (biochemical pActivity 4.85) -> PD233510
THRB (biochemical pActivity 4.95); LMNA (biochemical pActivity 7.75) -> PD230857
THRB (biochemical pActivity 4.95); POLB (biochemical pActivity 6.65) -> PD229293
THRB (biochemical pActivity 5.0) -> PD229594
THRB (biochemical pActivity 5.0) -> PD230491
THRB (biochemical pActivity 5.09); THRA (biochemical pActivity 4.78) -> PD181668
THRB (biochemical pActivity 5.15) -> PD232469
THRB (biochemical pActivity 5.2) -> PD230578
THRB (biochemical pActivity 5.25) -> PD230202
THRB (biochemical pActivity 5.29; cellular pActivity 5.5); KCNH2 (activator; biochemical pActivity 4.9); THRA (biochemical pActivity 5.5; cellular pActivity 5.35) -> KB-130015
THRB (biochemical pActivity 5.39); THRA (biochemical pActivity 5.11) -> PD178937
THRB (biochemical pActivity 5.4) -> hydroxymethylnicotinamide
THRB (biochemical pActivity 5.4) -> PD228198
THRB (biochemical pActivity 5.4) -> PD231312
THRB (biochemical pActivity 5.4); LMNA (biochemical pActivity 4.5) -> PD231202
THRB (biochemical pActivity 5.4); TP53 (biochemical pActivity 4.8) -> PD232543
THRB (biochemical pActivity 5.4); TP53 (biochemical pActivity 8.3); LMNA (biochemical pActivity 8.55) -> PD230327
THRB (biochemical pActivity 5.45) -> PD228553
THRB (biochemical pActivity 5.45); MAPT (biochemical pActivity 4.5) -> PD233065
THRB (biochemical pActivity 5.5) -> PD227400
THRB (biochemical pActivity 5.65) -> PD227391
THRB (biochemical pActivity 5.72); THRA (biochemical pActivity 4.58) -> PD178013
THRB (biochemical pActivity 5.75); MAPT (biochemical pActivity 6.3); LMNA (biochemical pActivity 7.3) -> PD234046
THRB (biochemical pActivity 5.85) -> PD232716
THRB (biochemical pActivity 5.9) -> ETHISTERONE
THRB (biochemical pActivity 5.95); TP53 (biochemical pActivity 5.8) -> PD231909
THRB (biochemical pActivity 5.95); TP53 (biochemical pActivity 6.8) -> PD230834
THRB (biochemical pActivity 5.98); MAPT (biochemical pActivity 4.8) -> PD226462
THRB (biochemical pActivity 6.1) -> PD231984
THRB (biochemical pActivity 6.2); MAPT (biochemical pActivity 5.85) -> PD230502
THRB (biochemical pActivity 6.25); TP53 (biochemical pActivity 5.3); MAPT (biochemical pActivity 7.6) -> PD229909
THRB (biochemical pActivity 6.28); MAPT (biochemical pActivity 6.0) -> PD226967
